L-alanine:glyoxylate transaminase activity
Aspergillus nidulans FGSC A4, Gene Ontology annotations

Catalysis of the reaction: L-alanine + glyoxylate = pyruvate + glycine.

Identifier: GO:0008453
Synonyms: alanine-glyoxylate aminotransferase activity; alanine-glyoxylate transaminase activity
Parent terms: is a L-alanine:oxo-acid transaminase activity
Aspect: molecular function
Evidence codes: IBA biological aspect of ancestor; IEA electronic annotation

Genes annotated directly (2):
- ANIA_01923 (putative alanine aminotransferase): enables, IEA
- ANIA_01342 (alanine--glyoxylate transaminase): enables, IBA; IEA
